# antigen processing and presentation of endogenous peptide antigen via MHC class II

Organism: Bos taurus
Source: Gene Ontology annotations
Aspect: biological process
Evidence codes: IEA electronic annotation

The process in which an antigen-presenting cell expresses a peptide antigen of endogenous origin on its cell surface in association with an MHC class II protein complex. The peptide antigen is typically, but not always, processed from a whole protein.

Genes annotated directly (1):
- BOLA-DRA (major histocompatibility complex, class II, DR alpha): involved in, IEA

Identifier: GO:0002491
Synonyms: endogenous peptide antigen processing and presentation via MHC class II
Parent terms: is a antigen processing and presentation of endogenous peptide antigen; is a antigen processing and presentation of peptide antigen via MHC class II
